# CEP-7055

Organism: Homo sapiens
Source: Probes & Drugs

Targets (4):
- FLT1 (fms related receptor tyrosine kinase 1): inhibitor; drug target
- FLT4 (fms related receptor tyrosine kinase 4): inhibitor; drug target
- KDR (kinase insert domain receptor): biochemical pActivity 7.78
- TEK (TEK receptor tyrosine kinase): biochemical pActivity 5.87
